Cell type: CD8+ T cell, Ectocervix
Species: Homo sapiens
Database: CellMarker 2.0
Cell Ontology: CL:0000625
Papers: Distinct populations of antigen-specific tissue-resident CD8+ T cells in human cervix mucosa. JCI insight 2021 (PMID 34156975)
Tissue: Ectocervix
Condition: normal

Marker genes (2):
- CD3D (CD3 delta subunit of T-cell receptor complex): experiment (PMID 34156975)
- CD8A (CD8 subunit alpha): experiment (PMID 34156975)
